Organism: Homo sapiens
Source: Enrichr library BioPlex 2017
Set type: proteins that physically interact with the named protein or belong to its complex
Resource: http://bioplex.hms.harvard.edu/

Genes (37):
HECW2, NEDD4L, SMAD3, MAGI3, UBR3, SMURF1, WWP2, RBCK1, DPY19L1, VPS18, UIMC1, WWP1, WWC2, SMAD2, SMURF2, ACVR2A, RNF31, FLCN, HECW1, CUEDC1, TAX1BP1, ANKRD13A, EPN1, DHX38, WASHC4,
STXBP4, ACVR2B, UBR1, ITCH, NEDD4, YAP1, PLCG1, SUFU, ANKRD13D, CSNK1E, MAGI1, USP22

Gene set: C18orf1
